Set: retinoblastoma
Species: Homo sapiens
Database: Harmonizome dataset GeneRIF Biological Term Annotations
Description: A retinal cell cancer and malignant neoplasm of retina and neuroblastoma and neuroendocrine tumors that derives_from the tissues of the retina. (Human Disease Ontology, DOID_768)
Set type: biological term
Association: gene-biological term associations from literature-supported statements describing functions of genes
Measurement: association by literature curation

Genes (159):
AATF, ABCB1, ABCC1, AKAP12, AKT1, ANP32A, APEX1, AR, ARF1, ARHGAP18, ATM, B4GALNT1, BIRC5, BMP4, BMPR1A, BMPR1B, BMPR2, CARM1, CASP3, CASP8, CASZ1, CCNA1, CCNA2, CCND1, CCNE1,
CCNE2, CCR5, CD24, CDH11, CDK1, CDK2, CDK4, CDK5, CDK5R1, CDK6, CDKN1A, CDKN1B, CDKN1C, CDKN2A, CHEK2, CHRM3, CHRM5, CLU, CRX, DAPK1, DEFB4A, DEGS1, DEK, E2F1, E2F3,
EPCAM, ERBB2, EWSR1, EZH2, F3, FGF7, GATA1, GPC6, GTF2I, H2AX, HDAC1, HGF, HIF1A, HLA-DRA, HMGA2, HPSE, HRAS, IGF1, IGFBP3, IGFBP5, IL1B, IL6, ILK, IRS1, KCNH2,
KDM4A, KDM5A, KDM5B, KIF14, KRT8, LIMD1, LMNA, LRP6, MAP3K5, MAPK1, MAPK14, MAPK3, MDM2, MDM4, MGMT, MIR101-1, MIR101-2, MIR106A, MIR17, MIR17HG, MIR183, MIR20A, MIR21, MIR215, MIR376A1,
MIR449A, MIR449B, MRTFA, MRTFB, MTHFR, MTR, MYC, MYCN, NANOS1, NBN, NCOR1, NDP, NFKB1, NGFR, NME1, NOS2, NOX5, NTRK1, NTRK2, NUMA1, PAX6, PCAT4, PIK3CA, PLK1, POLA1,
POU2F1, POU3F2, PPP1R10, PPP1R12A, PTPN6, RAF1, RASSF1, RB1, RBBP4, RBL1, RBL2, ROCK1, RUNX2, SFRP1, SLC19A1, SMARCB1, SRGAP2, TACR1, TARDBP, TERT, TFAP2A, TFAP2B, TFF1, TGFBR2, TIAM1,
TMPO, TP53, TP73, TYMS, UBR4, VEGFA, WNT1, XRCC6P3, YY1
